Transcription factor: PALB2 (partner and localizer of BRCA2)
Organism: Homo sapiens
Source: TFLink, small- and large-scale evidence

Targets (2824):
PARP3, THEM4, TYW5, SEC24C, MRPL48, COPG1, PUS1, ABCC3, H2AC25, SS18L1, GGA1, UBQLN4, RAN, TGFB2, ARHGEF1, UIMC1, NAV2, CDIPT, HSPA13, AIFM1, SKA3, GEMIN6, RNF149, NAA38, DNAJB4,
COL7A1, TOX4, LAMB3, RSPH3, HMGN1, SEC22A, PRKRA, NSD2, SET, SENP3, NUP214, UCK2, EXOC3, MAPKBP1, CHID1, ZNF266, PRR16, PAIP2, MAF1, DNAJC17, SPIN1, MRPL49, CCNI, C17orf75, H2BC4,
HSPB6, MGME1, CSTF2, BSCL2, C1RL, CCND3, PLXNB1, ANKZF1, NCEH1, LAPTM4A, KPTN, ZNF623, TMC4, FANCG, GRAMD2B, SMARCE1, RAP2A, DHX15, NOL10, IRF1, FASN, SUPT5H, CYTH2, GALNT11, EIF3J,
ERH, ERC1, DTWD2, PPRC1, UTP6, LPIN1, ATP2B4, IPO4, TADA3, GLRX, THADA, CBLL1, RCC1, IL40, TBC1D19, ERCC1, NCSTN, CBLB, MAP2K4, COXFA4L3, CTSO, TRIM52, CPEB3, C5orf34, LAMTOR2,
IL1R2, GSK3A, FASTKD5, TSPAN14, FUBP1, GRK6, LSM4, ZNF165, GTF3C3, EIF2A, WDR74, ZNF580, CHD7, DDIT3, RWDD2A, MEF2D, APOOL, TRIM41, CFAP119, MTDH, VIM, UPF1, C1orf167, CCDC66, CREG1,
FAM53C, NUDC, WARS2, MRPL46, WDR46, PHTF2, ZDHHC16, XIRP2, ATP5PB, MPLKIP, RICTOR, RBX1, EVC, VSIG10, MAPRE2, H2BC21, MTF2, SCRN3, ARL14EPL, ST7L, EXD3, USP39, SMAD2, EIF3I, PABPC1,
XBP1, JAM2, MXD1, STIM2, SHMT2, GLA, RGMB, NIP7, MSTO1, ECH1, PTPN23, MAT2B, STX1A, ZNF408, GPN2, COL1A1, PRKAG1, RASAL2, SLC22A4, ELMO3, ZNF839, CHAC2, ILKAP, COMMD2, SLC25A10,
ACTA2, WDR43, CANX, RECQL4, RBM39, CPNE1, TTLL5, SAC3D1, SNF8, CKB, ACAT1, CD151, TSEN15, MGAT4B, RIPOR3, NOCT, HEMK1, SLC17A3, FAM174C, EIF5B, CCNL2, ZACN, DYRK3, SMDT1, SLC35B2,
BBIP1, DNM2, TFE3, ST3GAL3, JMJD1C, TOP3A, DUSP16, KCTD3, GTPBP1, EIF4B, UBE2E3, NIF3L1, CCDC47, SUGCT, UBR4, ZC3HAV1, DENR, KLHL18, H1-2, MIP, SH3BP5L, AP1G2, CNOT8, RNF146, CTNNB1,
TXNDC11, CMSS1, SMIM15, ECD, MBNL2, ATP1A1, SLC16A13, GSG1, RB1, MED14, TSPAN19, ZFC3H1, MATR3, CHIT1, ARL16, HNRNPD, CNNM3, CLASP1, TFIP11, NOXO1, INTS6, RFC4, FGF5, TMCO1, KIRREL1,
DIAPH3, HCLS1, BKGD, ZNF789, METTL5, ZNF33B, CTR9, ZBTB37, KBTBD4, ANKLE2, IQGAP2, OGT, SLC7A5, SMCHD1, TP53BP2, FAM133B, SNX14, ANKHD1, OTULIN, KLF4, CLHC1, PPIP5K2, FCMR, SLC2A4, CCDC71L,
RBBP4, PSMD14, XPOT, DTWD1, AASDH, HAMP, STRADA, CKS1B, DENND1B, KPNA4, C1QL3, MRPL39, ZNF740, MAP3K7, SECISBP2, NELFCD, WDR83OS, RIOK2, DCAF6, AMIGO2, ZFP91, ATXN7L3B, CFLAR, WDR33, HMGA2,
STXBP4, RPS5, SIAH2, GPR39, MAP3K1, INAVA, MRTFA, PHLDB2, RAB5A, MPC2, METTL25, CBX5, VPS33A, SPCS3, PSMD3, LTV1, HSD17B12, CTDSP2, RHOG, AAMDC, EVI5, SMARCA5, CEP95, TAP2, PQBP1,
CAMK1G, CASP8, MFSD11, STYXL1, GLG1, KNTC1, NDUFAB1, TMEM91, MAP3K8, HEBP2, BRCA2, KICS2, FBXO28, CCDC28A, DYRK1B, WDR5B, RBBP5, SRSF3, AP1AR, SLC11A2, MTTP, ZSWIM8, POLD1, ANAPC5, RIPK1,
DHX36, NASP, UBE2N, ENO1, BTN3A3, IVNS1ABP, AFMID, LANCL2, MRPL17, CFL1, SUCLG1, SH3YL1, TOR1AIP1, EEF1AKMT1, PUS7, LRRC40, KIAA0319L, SLC5A2, ANKRD50, ESD, INHBA, FAM228B, ITGA5, PLOD2, PCDH7,
ZNF398, RMND1, UQCC5, CEP85L, CLIP1, CENPE, DOCK5, TRIM66, PABIR1, FAM177B, EFCAB6, RPL21, PTRH1, PLSCR1, TBL2, FGL1, RPRD1A, DMXL1, EVI2B, PNPLA6, ARMH3, PDIA4, ING5, RPS24, IVD,
CP, BCL11A, NMD3, ACP4, AP3S2, TEAD1, DCTN4, TBC1D17, SCYL3, ARB2A, AP3B1, UBOX5, MRPS14, GIN1, CEACAM19, GRINA, TM9SF1, TMX1, AP2A1, SEC61A1, ATPSCKMT, LMTK3, CALM2, STKLD1, SEC24A,
COX11, SLC39A9, SPART, SDCBP, C6orf62, BRD8, TMEM218, ZNF628, CCAR1, DHX34, MAFF, MAZ, BET1L, H2AC11, IK, RMND5B, HLX, RSBN1L, IRF6, UBXN4, PTPRM, PRKDC, RAD1, SLC25A35, DNAJA3,
STUB1, WNT2B, SNRPE, EGFL8, USP38, RBM48, RPLP2, TCF4, GTF2A2, AP3S1, DHDDS, EIF3D, KIF5B, FOXK2, HADHA, MCM4, ELOB, NOM1, CNBP, TMED10, POFUT4, DNHD1, KCTD1, HOXA5, ERAP1,
PRMT1, SUV39H2, MLIP, TYMS, XPO7, YWHAG, WDR77, B3GALNT2, PSMA4, CATSPER4, NCBP2, ZNF444, MBD1, MBD6, PARP6, RPRD2, PARD3B, POLE3, PANK2, ZNF138, HYAL3, TIPE2, CDK13, SLC12A2, TNPO1,
GIPC2, HMMR, RPL17-C18orf32, CHD2, XAB2, NUBP1, MYL6B, ZBTB41, MDH2, EMC6, ZNF250, RAB11A, CFAP97D1, ZBTB38, PILRB, SEH1L, ZNF552, EARS2, WDR11, CHMP3, GNL1, TTYH1, HDAC4, CABYR, MED4,
PGBD2, ZNF286A, DGAT1, TBCB, ANGPT1, TDRD3, SNX19, SLC7A2, ALK, NDE1, ZZZ3, CAMK2B, SLC6A15, RNASEK-C17orf49, FLRT3, GALNT13, KIAA2012, STIP1, GSAP, POM121, PLEKHG6, BIN1, ZBTB3, COL8A1, BRIX1,
ZNF524, ATP5F1B, KIFAP3, GSTZ1, KCTD16, RPL23, CCDC190, SENP5, CEP120, HSPB2, SLC35A4, PNISR, COX6B2, TBC1D7, PMAIP1, MTHFSD, DLD, ALDH1L1, SCAND1, SEC22C, PIGT, BLOC1S6, TSLIG3A, LPXN, ZNF672,
PIGC, IGF1, RAG1, CHMP4A, CHST11, MLH3, UNC119, QARS1, PCDHA2, PSME3, TBL1XR1, CAMLG, BRINP3, CUL3, GRIA4, SIPA1L3, API5, SYT5, DNM1, MRPL50, C16orf46, CKS2, IL2RG, TRAPPC9, RPRD1B,
TFPT, AIMP2, VPS26C, TSEN34, PIPOX, PSMC3IP, MTFR2, DSTYK, NEMF, CUL7, C1S, C19orf48P, DDX49, RPS3, PPWD1, HEMK2, TRAM1, NEDD8, TMBIM6, MRTFB, CALM1, MS4A13, BCAP29, PXN, RD3,
ZNF143, NFYC, GSTP1, RNF187, SF3A2, FBXO7, LTBP1, CPEB4, REXO5, ANKRD42, SBNO2, MAOA, HCFC1R1, DYNC2H1, NR2C2AP, ZNF91, ACTL10, SESN1, ADAMTS9, NSMAF, PFKM, EIF3L, ICAM1, DYNC1LI1, TSPAN1,
DESI1, UBFD1, CEACAM1, RPL34, MAP3K12, SRCAP, OTUD5, WBP1, SCAF11, PHF6, TRIM23, ATP6V1D, ZNF146, SKA2, PIH1D1, MRPL12, RMDN1, GEMIN8, C10orf143, RUSC2, ITGA10, TMEM106A, EPAS1, ASS1, ZNF830,
RMC1, NDUFB8, CDK5, KAT14, UBE2Q2, C15orf40, ADTRP, THAP7, CFDP1, SPARC, TICAM2, SPATA4, MYH11, ALG5, SDHA, STPG2, RBM27, EIF4G1, PHIP, PRPF31, LPCAT3, H2AC21, GTF2H5, SSB, HIPK3,
BACH2, NMT1, ZNF7, NAA50, YME1L1, VDAC3, TMED4, ACSL1, RUNX1, DEMA1, FOXP1, MRPL36, USP15, TTC13, URGCP, BSG, HSPA4, PAFAH1B2, GPR155, PPP1R3B, SNRPA1, ASTE1, DGKH, EMD, ARHGEF7,
USO1, SLC9B2, KIF20A, RPL27A, HADHB, KRTCAP3, NGRN, TK1, CD37, SFPQ, ZNF189, SCNN1A, IAH1, SPAG5, KIF15, TMEM18, SNX5, MGST1, MTERF4, GNAL, ISOC2, LTK, VWCE, TZMP1, LAMTOR3,
HIBADH, RWDD1, POLR2A, WDR6, VAMP3, FN1, SPAG9, SLC3A2, B3GALNT1, RB1CC1, CAMSAP2, DLK2, TAOK3, RFFL, PHB2, SCAP, ARL9, GTF2E1, ELP4, JUND, RPL28, DCAKD, DYNLT2, XTBD1, CCT5,
FH, NOP16, CYB561, MRPS24, TMEM87A, TUBB4B, GSTO2, CCDC121, RPL11, KMT2D, RASSF9, WASHC4, MAML3, CORO1A, GMCL1, ZNF253, LCA5, NDUFS2, ENTPD7, SACK1E, MCTS1, PDXP, CYP46A1, METTL25B, ZNF518A,
SOX6, IL21, ATG13, RNF103, ZNF548, H4C1, NDUFV2, RPL9, THBS3, NT5DC2, PLXDC1, ATOSA, ZNF77, KRT7, TTI2, ATP6V1A, ATP6AP1L, LRBA, SIN3A, AP2B1, UQCC6, C2CD2L, DDX51, ICAM4, HERPUD2,
GPR176, SLC41A2, SLC37A3, PWWP3A, KAT6A, MIPOL1, HEXA, GGA2, PSMB8, ANKRD49, PICALM, TOMM6, TRIM25, MBOAT7, MCM7, NAP1L4, SLC35E1, RNF139, UCN2, FAM149B1, CFAP107, NDUFB2, SAMD13, ZKSCAN8, ITPRIPL2,
GBA1, ZNF638, CDK12, FOSB, PCLAF, ALKBH3, XRCC3, SDR16C5, DNAJC19, SERINC4, PCNX4, RSAD1, ISG15, PRKCH, CD44, RLF, UBE2L3, NDUFA2, ANKRD23, EHMT1, UCKL1, CUL4A, SLC38A1, HNRNPA3, CCDC90B,
C1QBP, ZG16B, RIBC1, MTMR10, DUSP3, YIPF4, RBM15, ARID1B, TAF11, NDUFV3, MYO1B, ZNF280D, RASA1, ASPH, SH3BGR, ASB8, ALDH7A1, SLC36A4, TANGO6, MRPS15, FIS1, RPN1, PHF24, TAF7, LAMP1,
APEH, NAGK, MANF, IST1, RAB30, POLB, ZBTB35, SCAMP3, ITFG2, CETN3, CCDC127, RPL18, MESP1, KDM2A, DHX38, ANAPC10, GATA6, SAT1, ATP5F1A, CIRBP, SEMA3A, ZNF263, IL20, BAP18, B3GNT5,
PPIL3, BMP1, UBA1, CYP51A1, CIRSR, PPP1R15B, RBM12, P4HA2, SPTAN1, CSMD1, C6orf120, LUC7L3, ZNF234, SDCBP2, CAND1, OSBPL5, ATIC, FAM47E, FANCM, HDGF, PTGES3, PIGBOS1, MIIP, FBXO38, ALG3,
ATXN7L1, GPATCH2, C15orf62, MED11, AMPD3, C14orf93, GCFC2, SEL1L, ASB3, LDHB, CHEK2, ABHD13, SNRPD2, SHC1, TCTN1, TRIP4, ATPAF1, DRC8, CDC25C, ZNF407, ANKRD12, AXDND1, SPHK2, QTGAL, FAM177A1,
MTSS1, BYSL, SLC35A5, RUSF1, VDAC2, KANSL1, INTS14, CPVL, CDC42SE1, MMACHC, PDAP1, HGH1, ZMYM2, DCPH1, PPP1R3E, RNF6, RPS6KC1, DNAJA2, TRMT10C, POU2F1, DBT, SLC39A14, PRR14L, HARBI1, EIF4G2,
PRNP, CDIP1, SLC1A3, VAMP4, LZTS3, PDSS1, UBE2Z, ASH1L, SNRPB2, EXOSC6, SLC37A2, NFKB1, GCN1, ZBED5, DELE1, FAN1, SPAG17, EXOSC8, PI3, FHOD1, PHF12, ACYP1, SERP1, ROS1, SIDT2,
CFAP418, NUP88, IMPA2, NHP2, UGCG, ELL3, EPRS1, KDM4A, ACTN1, QSER1, HEATR5A, TSC1, LRSAM1, HOMER2, PTPRCAP, ATF7IP, POR, NUMA1, TXNL4B, CYCS, CALML4, RAD17, KLHL12, PSMD1, MYADM,
SRSF7, HMG20A, ARHGAP45, YTHDC1, GNAI3, LMNA, SHANK1, TRAF6, SRSF6, TAF12, DNAJB11, NT5C3A, DALRD3, HSD17B2, PHPT1, PRCP, RAD51C, ARIH1, RPS27, CLOCK, POLR3B, ATP13A4, TNS2, NAV1, MANBAL,
ACKR2, PKIG, ATPAF2, SLTM, DPH1, COX6C, TMA16, NDUFB5, SETD5, CSKMT, RPL17, DNAJC27, MTREX, KIF2C, ZC3H6, YDJC, FAM194C, SEMA3C, TBC1D28, COX7C, STK35, ASPSCR1, MRPS33, ZNF546, ATN1,
WDR75, NR4A1, COCH, SIK3, FCHSD2, BORCS7-ASMT, CEBPZOS, PITRM1, SIL1, EMC4, ZC3H3, ATAT1, MCRIP2, SLC33A1, FBXL9P, CCT3, TRMT1L, HNRNPL, SMAD4, SEPTIN9, CTDP1, EPC1, TOPORS, TSPYL1, TWF1,
TSR1, PITPNC1, AFF1, IQCN, AIG1, TMEM216, MAPKAP1, HEXIM1, RANGRF, FBXW9, ZNF219, FAM114A2, TSLIG2, XRCC2, SWT1, OR7C1, C16orf95, CCDC18, PPM1A, RPS9, DR1, MORN2, ZNF721, ACTN3, TARS2,
SLC25A3, SYAP1, LRIG2, S100A1, SEC22B, CD99L2, NDRG1, MRPL24, MIS12, SYVN1, PWP1, TLE1, NXF1, SLC33A2, TXNL1, ZNF449, FBXL19, PPP4C, GUK1, UGT1A6, KANSL2, CEP170, ZNF688, MDM2, DCPS,
STRAP, SRSF2, FIZ1, CFAP410, KLRC4-KLRK1, CENPT, CLTA, ABCF1, ATP5MJ, TRPV3, CYB5D1, FAM162A, RHOQ, TNKS, CYP20A1, TTC33, PPP2R3C, PLEC, ATP5MF-PTCD1, NANP, TIAM2, TLK1, HERPUD1, PNPO, GPAA1,
OARD1, AVEN, DRC10, ACTL6A, SNX9, MORF4L1, PEAK1, SLC25A20, ZNF569, RFX3, TOMM40, ATP6V1E2, QPCTL, POP7, RAD52, SRSF4, NUP98, TXNDC15, RPL31, SLC38A10, RPL5, AKT1S1, EPN2, CLASRP, LAMC1,
CDCA7L, DCTN5, ALDOA, DNAJC6, SPAG1, PPP2R5A, IGFBP7, PIGP, DNASE1L3, UTRN, TM4SF4, ROGDI, GNL3L, ZNF133, KMT2E, PPIG, GALK2, NCBP3, SIX5, STC2, RIT1, INTS7, WDR12, SLC39A13, HELQ,
ZNF346, PRMT2IP, ARMH2, TMEM190, LIN54, UBALD1, ACBD6, ANKRD11, CDC37L1, BRICD5, RACK1, BLCAP, AFG1L, LRATD2, TYSND1, SLC2A9, POLR2H, ERMARD, TRIM15, DYNC2I2, YWHAZ, FAT1, MNMIP1, CYSTM1, AHCYL1,
MTHFD1, SINHCAF, ATP2A2, POLD3, TKFC, RPL12, RSF1, PRPF38A, PGAM5, SMARCAD1, ZMAT5, C15orf61, TNXB, ODR4, CNBD2, CEP44, ATP5MC3, ZNF814, ARHGEF2, CKLF-CMTM1, BACH1, GAFA3, GON4L, EEF1B2, MRPL55,
SLIRP-OT1, ZMYM1, XRN2, BCL2L13, VCP, PISD, STAT1, F2RL2, RPL36A, SRFBP1, TLN2, SAFB2, AOX1, ZC3H4, FBXW2, NOP58, PCNP, PIGY, GTF3C6, UCHL5, KLF7, SYNCRIP, GALNT15, RNF44, RASL11B,
XKR6, CERS6, ADK, CEP63, TMEM258, RMDN3, DYNC1I1, ALG13, FBXL3, ZSWIM7, S100PBP, DCAF8, UBASH3B, ZCCHC8, TCOF1, RAB1B, PDE4D, RO60, CDH13, SGK1, RPL39, C2CD5, CDK11A, MDM4, RGL4,
MTHFD2L, HSP90AA1, LENG8, SEPTIN2, CALU, MAP1LC3B, POMT2, ARRDC1, ANKRA2, SLC49A4, MRRF, CD1E, PSME1, TOMM40L, RHOC, ZNF425, DDX5, GPX4, SMG5, NEK11, RNF130, BTAF1, USP34, PPP1R37, TBX3,
WDR45, UBN2, ANAPC15, ZKSCAN2, JADE2, JKAMP, NEK2, USP33, FKBP4, UBAP2L, ZBTB12, MRPL34, ZNF496, KDM5C, IRAK1BP1, HSPBAP1, CDKN2AIP, SND1, UTP18, ZSWIM2, ARHGAP1, SPTLC1, NMNAT2, PYCR3, ADCY7,
NSRP1, MRPS5, NUP160, DPP8, AGK, ALDH1A2, RNH1, GLUD1, MTX1, COG5, TFCP2, ZNF790, STAT5A, PARP10, TMED7, TRAP1, ADO, KLHL35, PSMB4, COG7, FAM114A1, CAB39, ZNF18, UTP4, MMS19,
SGSM2, DCAF13, PTPN21, SLC35H1, ZFP91-CNTF, FAHD1, ZFYVE16, BCKDHB, VPS41, HCFC1, HTD2, SH3GLB1, NEK9, NAA80, SEMA4D, PCBD2, POP5, EIF4A1, N4BP2L2, NUTF2, ODF2L, STX6, SEC61B, BRCA1, EIF3E,
PET100, LBH, IRF9, BCAR3, RBM23, PIKFYVE, IMPDH2, ATG7, CIITA, ST7, TANK, COX16, SEMA4B, EIF2B2, JAGN1, APBB3, ACBD3, HSBP1L1, TSLIG3C, CYP27B1, CRIM1, ABCA5, NUDT16L1, TBCE, THRAP3,
MAX, CCDC9, UGDH, RPL26L1, JMJD8, REPIN1, TKT, SKAP2, MRPS17, SAV1, DCLRE1A, TBC1D9, CENPL, H2AC4, ABCC11, HAGH, RHOT1, AMN1, FRAT1, GTF2A1, IMMP1L, DDX10, RSRC1, TSACC, SRSF11,
STARD13, PTHLH, ZNF251, KRABD2, OAF, GNPAT, ZNF615, YOD1, SLC7A11, CAD, CPAP, G3BP1, SLC16A1, UTP25, AUP1, ZNF639, PAXBP1, RAP2B, CBR4, RCBTB2, EMG1, PIM3, UBC, NAA35, TCF12,
MAPKAPK5, S100A13, VPS39, NQO1, C1GALT1, DTYMK, BTK, RGS5, DUS3L, ZSCAN26, DNAJC4, TJAP1, MBTPS2, CCDC30, COPB2, MCEE, NCOR2, CNOT2, BCLAF1, CMTR2, MDC1, B3GALT4, NUDCD2, B9D2, PALB2,
ARF6, RAP1B, DCTD, PPP4R1, CCDC28A-AS1, POLR1B, TMEM187, CAP1, LMBR1, ZNF583, SMIM26, FADS3, ARHGAP12, UTS2B, FTSJ3, COMMD5, USP8, GABARAPL1, ZFYVE26, ACOX1, MBTPS1, ICA1L, NOP53, ZNF180, ATG5,
BAZ2B, SERAC1, FAU, ZCCHC9, MKLN1, NUP50, LARP1B, SUMF2, SMYD2, TSPAN4, ECE2, WWOX, ZNF808, SDE2, KAT5, PTEN, KLRG1, GPR137, ZNF837, RBSN, WDR44, AP1G1, CISD3, PTPN12, PPP4R3B,
H3-3A, TACC3, ATR, ANTKMT, MZF1, CALM3, RBBP6, CSNK1G3, USP2, DERL2, NEDD4L, DRG2, LYZL6, PRORP, ZNF574, OSBPL9, EMC2, ZFP36L1, C1orf74, SCARB2, PURA, SLC39A8, FBXL17, DDX60, PTPRK,
SYS1, SNAPC5, TMEM68, GFUS, TNK2, FEZ2, DDX6, BBS1, NDUFA7, DDX50, PLCG2, GABARAP, MTX2, COX7A2L, PRRC2A, DDX19A, FAM222B, MIX23, USP54, TIGD1, IFT74, TSSK6, ZDHHC24, WDR7, USP30,
ST3GAL6, COL16A1, PTBP1, HECTD1, COQ10B, POU5F1, MRPL15, COQ2, EXOC5, HIGD2A, CAMK2D, TSLIG3B, CASZ1, PTCH1, SF1, SLC25A28, TPM1, SNAP23, PKM, IFIT3, TTC12, TK2, MELK, M6PR, ZNF581,
MIA2, EFTUD2, HSF1, GOSR1, OGG1, MED13L, TMEM126A, TAF1D, ST20, H2BC5, FGF7, SUN1, ADIPOR2, ZMYM4, HGS, SMCR8, TRMT112, BCAR1, CIDEB, RC3H1, TRAFD1, FANCI, COPS7A, TARBP1, CHD1,
IMMP2L, ZNF487, B4GALT7, EDN1, PDK4, GHITM, PI4KB, AVPI1, C19orf53, SGPP2, C11orf98, PRDM15, EWSR1, TSLIG1, RRAS2, POLR1G, IL31RA, AKR1C3, PMPCB, NUP54, DENND1A, RRP12, GSN, PRDX5, TTC17,
TMEM167A, CNTNAP1, ATP9B, ACYP2, MST1, EIF2S1, PLCB1, SRP54, GARS1, GLB1, PTP4A1, ZNF608, ATP1B3, HARS1, EBAG9, HSPA8, ZNF598, IDH3B, CRADD, FARP2, RPLP0, RBM3, NBN, GSKIP, DNAJB5,
SF3B1, RNF213, PHYKPL, AHI1, EIF4A3, TTC7A, FERMT2, UQCRH, MAP3K13, PNP, SFXN5, PCNX3, TRAPPC2, COX18, SLX9, SLC1A4, RAF1, IBA57, PKD1, WDR76, TGIF1, CCDC77, ZNF678, SMPD2, EEF1AKMT4,
CNTN3, RGS17, TTC16, DDX24, DGLUCY, GNAT1, RAB3GAP2, SLC35A3, GBP2, POMGNT1, H2AC18, TMEM79, LRRC47, LTBP3, SRRM2, PSMD7, RITA1, CLIP4, FBXO21, RCOR3, PIGO, MECR, ZBED8, TPR, SHLD3,
SHARPIN, TNS3, TMEM267, EEF1AKMT4-ECE2, APPL2, CNOT12, SFR1, HDAC11, PPP1CA, PARK7, NDFIP1, TBC1D32, SMAD1, CD320, RANBP2, CADM3, HDHD2, LONP2, NFE2L2, LARP4, DNAJC10, IER5, ACLY, C8orf76, NKX2-4,
TRIM5, AKAP8L, FBXL5, ALG9, PSIP1, LEMD3, ELK3, UBE2D3, PDE12, IRF7, MINDY1, MSANTD3, STT3A, LSM6, REEP3, SMAD5, MTG2, RPL7L1, NUP35, HOXC9, TXNDC12, MPV17, STRN4, H2AJ, GTF2B,
ZNF594, TPCN1, YJU2, RIMOC1, NDUFA13, RIC8A, COMMD1, BMF, IP6K1, DHX9, LRRC28, ZYX, FTL, F8, H1-10, KLHL21, TENM3, VMP1, TAF15, PGS1, PIGW, CLK1, SNAPC2, ACTR3, CSK,
PLEKHG2, PLK2, ATG9A, SRRM1, WBP11, BNIP1, ARL6IP5, GDE1, PIP5K1A, UBE2G2, IFNGR2, RPL24, PHF11, RPS2, BRK1, BCL6, PPP1R12B, MYO1E, ZNF75D, CARS1, RHEB, ZCWPW1, STK25, EIF2AK4, ABCA7,
FLVCR1, DAZAP1, HNRNPF, BRMS1L, GALE, CCT8, DDI2, MAB21L3, SPG11, ARL14EP, PSMD6, TIMM9, ECI2, GLUL, MED20, CCNG1, SLC60A1, LYRM4, ITGB4, NT5C, WWP2, ARRDC3, CCDC91, TEN1, RBPMS,
ATF6, HNRNPH2, DNAJB6, SCNM1, MCM5, PSMC6, AP3M1, ESYT1, MASTL, PNPLA8, NPLOC4, TMEM238, KCNK1, FOXM1, CLN5, TMEM208, STAG2, C4orf17, TRPM7, RTRAF, OBSCN, PLAC1, XPR1, PEBP4, RAP2C,
CHIC2, PPP2CA, PRELID1, ATG14, THOC1, KHSRP, UGGT2, SPATA6, ADSS1, GABPB2, BBS2, RCBTB1, PRR7, IL5, ETFA, LAMTOR1, ZFP1, TPRA1, TARS1, THRB, BORCS7, CFTR, TAF2, TTC19, TIGD3,
ELK1, ORMDL2, ZNF432, WDR89, RNF123, ITGA3, UFSP2, TRIAP1, GLMN, SLC35B1, NUP43, SELENOH, ERO1B, DSE, ANTXR2, FBXO30, CREBL2, DNPEP, NEK8, SRRT, FAIM, ZNF350, BCAS3, GATC, PPP3CA,
TCF25, DUSP6, AMD1, SDCCAG8, PID1, NOL11, SLC50A1, BECN1, PAWR, ZDHHC3, RAD23A, NPRL3, USP40, SMARCA4, ITGB3BP, POMP, TDP2, GTF2H1, LURAP1L, ZNF248, NDUFB9, TMPRSS9, UBB, ARNT, MAP3K7CL,
GORAB, SH3RF2, CSRNP2, GATAD1, HK2, DLL1, CALHM2, HM13, EXOSC2, CHCHD4, ARMC8, GLS, MPHOSPH10, TARDBP, LONRF1, GSE1, SF3B3, KLF10, HSP90AB1, TMTC1, TTC23L, XDH, USF1, URI1, SGMS1,
CRBN, MESD, SRBD1, FSAF1, GOLGA4, COA6, AREL1, IFI27L1, TBP, CFAP298, TENT5B, MFSD12, USPL1, ST3GAL1, RAB1A, GNG3, KCTD2, CDC50A, CORO2A, MRPS23, SLC24A1, MOXD1, NRL, GPT, KHDC4,
OR2M5, LRATD1, ISYNA1, NME6, ZBTB9, POT1, ARHGAP24, GTPBP4, ATAD3A, ZNFX1, PNKP, NOS1AP, H1-3, SERPINB8, PHTF1, XRCC6, CKMT2, GALNTL6, ANXA1, RDH10, IFT56, NIBAN1, SAFB, GDI2, NCOA7,
CFAP45, MYO3B, RRP9, DCAF4, B4GALT3, WBP2, RNF150, OIP5, DNTTIP2, COPA, ZNF335, PDIA3, SLC46A3, CRAT, LPP, UBXN8, EDEM3, MUCL1, DNAJB2, RPS17, MTHFS, TTC14, PPP1R14B, FCF1, BRF2,
SURF6, NBPF1, PGAP2, PRKACA, CARF, RBM15B, GCC2, UBAC2, CSNK1D, MAT2A, TMEM245, SCYL1, TRAPPC14, IARS1, AAAS, GPN3, VPS28, DYNLT1, EMC3, METTL13, DYNC1LI2, LAP3, SWSAP1, TBC1D22A, NLRP1,
SPATA13, PRKAR1A, RABGEF1, CFAP57, MRPS27, ANKRD18A, GFI1B, MRPS18C, NRCAM, ZNF410, ZNF570, CHURC1-FNTB, SHOC2, PATJ, BUD31, MYNN, GPRC5C, CLSTN3, FAM81A, ZHX1, MYBPH, COG8, DVL2, LSG1, EIF4E2,
IPO5, PROSER3, DDX59, TGS1, PPOX, GPN1, G3BP2, RBM25, HNRNPC, RPL10A, DNAAF11, PPM1B, ATP5MK, IWS1, DTD1, DBF4, PLK3, ZNF181, VAPA, RAP1GDS1, ITGB1BP2, EEF1A1, GGCT, RNF13, HADH,
ZNF513, ANKIB1, MTMR11, IGF1R, ZNF207, TRMO, UQCRC2, COMMD10, GRAMD2A, ARPC5L, CKLF, PSMA2, RPF1, CLTC, NDST1, TAF13, CCT2, CRYAB, RPL27, MAGED1, LIAS, HSP90B1, EIF4A2, HEXB, EEF1E1,
UBXN1, ZNF565, SSR1, PALLD, CCT4, STAT2, CCDC57, MICU1, PPP1R13L, ERCC5, RPL3, CASP6, HOXA4, ZNF184, ANKRD28, NAPEPLD, PMVK, TSTD1, TRDMT1, ADGRL1, GOLGB1, AHSA2P, ESRP2, C3, NDUFS3,
JTB, ANAPC16, HARS2, CCNDBP1, HSPA12A, UBE2V2, ASPM, ARL1, RABGGTB, EIF2D, SMC6, SRP68, DEAF1, PCDHGC3, CCDC174, MTR, SYT7, CUL9, SCFD1, PTGR2, KLC2, ZC2HC1C, PARPBP, GALNT1, ABHD16A,
PLCD3, PYGO2, RPS11, KIAA0753, RNF225, YAP1, EPN1, PCDHA9, FAP, FAM182B, AKAP6, ATXN2L, ACCS, KRT8, PAIP1, SLC39A5, MAGOH, UBAP2, TPK1, ERGIC1, ZNF75A, PHF20L1, SIGIRR, C12orf43, HNRNPU,
RPS14, PURB, PRKN, PUM1, THOC5, ZNF701, C11orf71, EXD1, TIMM17B, CXCL9, TMUB2, NACA, XPA, LRP10, AKAP8, H2AC12, MUS81, HMGN2, MARCHF7, UFM1, EIF3B, ACSL5, SORBS2, SBF2, ALB,
GNPDA1, RRP15, DHFR2, NEBL, FAXDC2, ARL4A, CCDC177, CHFR, ZNF83, ATP5MF, CDCA3, EIF1, C1orf53, RPS15, RALGAPA1, DNAAF8, MVP, ORC1, COP1, ALOX12, VPS9D1, RNF31, PPAN, SYS1-DBNDD2, MBNL1,
PLEKHJ1, ANKRD40, KLF6, ITGB8, TATDN3, CDHR3, TMEM168, BLMH, SVIL, ERI2, ERAL1, ZDHHC7, RAB2B, MEPCE, RALA, KCTD5, A3GALT2, MICU2, EIF4E, TNNT1, ZNF48, SCRIB, SELENOM, ZNF92, CDC5L,
ZNF276, ASB1, KBTBD2, MYBBP1A, AQR, CHMP4C, PTGER4, TRMT11, USP5, TMEM209, RPP38, CYTH1, RPL7, LARS1, KLHL5, ARIH2, ACOT7, KCNMA1, AGBL5, ZNF345, SNRPG, ZNF585A, HES4, MTFR1L, UNC13D,
H2AC20, ZNF430, VPS26B, FLOT2, XPO5, EFCAB12, WDR4, RPL36A-HNRNPH2, SYTL1, XRCC4, TM2D2, PIP4P2, STX18, PALM2AKAP2, PTER, ANP32E, EIF4ENIF1, MCM2, VPS37A, TASOR, NAT10, NLRC5, ITGB3, ZNF26, MRPL20,
RPP14, YBX3, EEF2, ADGRB3, PEX1, MAN2C1, LRRIQ1, RHBDF2, IFITM10, ROR1, ATXN2, VPS36, SPX, IGLV3-19, EPS15, SLC16A3, ABCC10, SCO2, ALKBH2, ZNF121, NME1, ZBTB16, AIDA, FKBP15, AVIL,
NOL7, MUC1, VEZT, SIKE1, DENND3, PIGG, HNRNPUL1, XPO6, USP48, THAP5, LUC7L, SLC19A2, NR5A2, ZNF446, ZCCHC7, SH2D2A, HNRNPM, RUSC1, TXNRD1, NFX1, PSMD5, MAIP1, PABPN1, KIN, MCCC2,
PTCH2, DEPDC4, CACNB3, MPHOSPH8, PHKB, TAFA2, GOLM2, CFAP96, RFC1, FBXO11, CYREN, BACE2, CDH9, USP42, NRAS, SPRR2E, GART, PTRH2, SLC9C2, VAMP1, NDUFB1, SLC26A9, SAE1, SKP1, ADAR,
CPM, PSMB7, MIA3, CPSF7, PEA15, BROX, TRIP11, CSTF1, CFAP298-TCP10L, NRDC, INTS15, KDM4C, ARHGAP5, SH2D4B, SATB2, HIF1A, KCNJ15, DST, ARMC5, NUP153, SPATA17, GMFB, HSCB, UBTF, PARP2,
ALG10B, TMEM43, RUFY1, ATL2, ALG8, SGMS2, MTARC2, ZNF385D, ENAH, KIAA0586, TPP2, PCGF1, NPM3, PDZK1IP1, GBP1, PIDD1, NCAPD3, ZMPSTE24, LARP1, FMC1, U2SURP, OSBPL8, CXCL3, RIN2, GTPBP2,
STAM2, AHNAK, POLDIP3, HNRNPH1, PTCD1, UBR5, PDHX, KLHL7, THEM6, SNED1, DHX30, PCBP2, ZNF394, SEMA6A, ZNF140, JRK, AGRN, SEC14L2, FDFT1, EHHADH, JUP, LAMC2, ZNF561, USP21, MYSM1,
SLC17A5, SARNP, PLD1, NNMT, POLR3C, UQCRB, PPIA, NICN1, SMARCD3, STT3B, FASTKD1, TRIM26, ARV1, RIPOR1, TXN2, CBX3, TATDN1, TTC3, HEXIM2, SGCE, SOD2, KLHDC2, TEX14, ZRANB2, PGM1,
IL1B, RPAIN, RAB34, NR1D2, INO80, SERPINI1, SRSF10, TAF9B, CCNL1, SENP3-EIF4A1, H3C1, MIER1, HDAC10, RYR2, CFAP70, RPL13, AZIN1, NSG2, ESCO1, LUC7L2, TMCC1, SREBF1, HEATR1, TICAM1, LRRK2,
KLC4, TMEM234, KDM3A, ZBTB4, SRPRA, RWDD4, DCK, SS18, TDRD10, MTMR9, DNAJC3, FARS2, PDF, BOLA1, SYNPO2, RIGI, SIAH1, RAB27A, NSUN2, FECH, LTAP1, EFHB, AGPS, PUM3, ASAP1,
TRA2B, NAP1L1, DNAJC7, MAPK1IP1L, OVCA2, DOCK9, MTCH1, UGP2, NGDN, PDCD11, TRIM8, RBBP7, R3HDM2, PIM1, ANXA2, TMEM183A, KDM3B, SEC31A, EXOC1, GPR137B, DERL1, H1-4, TPBG, SCG5, ZNF106,
KRABD5, RFX5, ALG2, DND1, THOC6, VSNL1, BAG1, WDR27, CD55, TJP2, USP4, CACYBP, RNF115, IER5L, LRPPRC, SACS, AKT3, RBM5, PYCARD, H2BC26, H2BC15, RCN1, INTS2, DTL, H2AC7,
PLAA, INTS4, EIPR1, CFB, NUDT9, ZBTB43, ZNF775, AKT2, AP5M1, ZSCAN30, NFKB2, TRAPPC2B, RPL19, SUCO, CAPN2, ARFGAP2, GTSE1, SLC31A1, FAM120B, NSL1, TRIP12, CFAP221, DHX29, XRN1, BLTP1,
TRIQK, PTOV1, ANO1, PUF60, BRI3, TMEM259, PRDM1, RPS15A, ZC3H10, NR3C1, CCDC181, SULT6B1, KCNAB1, DAPP1, NOA1, ESF1, RPS27A, ALG14, KLRC4, SEMA6D, KIAA1191, TMEM92, ANKRD27, PPARG, PLA2R1,
NONO, MAD2L1, UGT2B7, ACTB, ARID4A, KDM1A, DMTF1, C2orf42, DBP, MYL5, DIDO1, NABP1, DAZAP2, ITPR1, ENSA, MYO19, P4HB, MAP3K10, MSH4, DNAI4, NME2, BDKRB1, RBM7, ZFAT, ASXL1,
LYST, WRAP53, ERVK3-1, RBM8A, RIPOR2, CNP, MDP1, DDX42, GPS1, PAFAH1B1, SMARCAL1, CCDC185, MRPS16, PMS2, PHF20, ZNF34, GAPDH, SELENOI, KLHDC9, RND2, YTHDF3, TMEM214, PDCD5, ZNF768, DDB1,
TMEM63A, CNOT6L, FAAP20, ANKS3, TRAF7, PARVB, CTNNA1, DCP1A, HMGB1, HDLBP, CDKL3, SNRPB, HYPK, NUSAP1, RPTOR, ZNF148, EFL1, NFKBIZ, PRAF2, SIN3B, PCBP1, PLGRKT, TMEM120A, H2BC12
